Organism: Homo sapiens
Source: ChEA3 tissue library, breast
Content: genes co-expressed with the factor in samples of this tissue

Co-expressed genes (300):
CDC5L, DPP9, FEZF2, BLTP3A, ZNF638, TMEM107, PKNOX2, ADCY10P1, SCAND3, RASGEF1C, TEX101, SNHG33, CTC1, FCGR2A, SP8, IL1RAPL1, LRRC69, RP11-109L13.5, HMGB1P21, CNNM2, RP11-631M6.2, RP11-560B16.5, AC133965.1, RP11-354K4.1, METAP2,
HMGB1P3, CWC15, LCMT2, MAFF, NABP1, TTL, PALS2, RP11-484L7.1, HES7, POLR3GL, LYAR, SLITRK5, PTP4A1P6, FAM133DP, PTGDR2, RPL37A, WBP4, ZNF502, VDAC1P8, PIN4, PLEKHA3, BEX5, TMCO5B, RP11-290O12.1, RHOQP1,
CTC-554D6.1, ATAD3C, GOLGA6L10, XAGE1B, RP11-324H7.1, UQCC5, CATSPERH, TAF1D, SNRNP27, RPSAP48, NEUROD1, ANKRD20A4P, NCALD, RPS6KA6, RP11-38O23.4, NDUFS7, TCF21, ANKRD20A1, FSD2, CADM1, AP4M1, TAOK3, RP11-8L18.2, C12orf57, ING2,
TTF1, AC027612.6, RTF1, FOXF2, TTC1, ATP6V1E2, CSKMT, EME1, CHRNE, SLC4A1, MIA2, KCNJ15, BTN3A2, PAFAH1B2, PSMG4, RP11-454F8.2, TVP23A, RPSAP52, DND1, GPANK1, XAGE1A, RP4-814D15.2, GLTP, HMGN1P8, PHACTR1,
FRG1, RPS26, MMP24, HS3ST4, TBC1D3I, LARP6, PAEP, NUCLEOLINP1, TM4SF20, DLEC1, URAHP, MC5R, DUXA, MRPS31, MOSMO, TRMT5, SOX11, RP11-673C5.1, HSP90AB6P, HEPACAM, PRELID2, BRD7, RP11-1060J15.5, CCDC180, NBPF9,
RAD54L2, CLDN22, PLD4, LSMEM2, NUDCD2, TIMM8B, CCDC34, PWP1, HABP4, DKC1, POU2F2, CSF2, HINT3, TCEAL9, RPL31, C3orf62, SYF2, LDHC, AC098614.2, KCNJ3, TOMM7, MESD, CWF19L2, SUFU, DARS1,
RP1-272E8.1, NKAPD1, EIF2S2, SNX21, NMT2, PAQR7, ZSWIM7, RIOK1, CTC-563A5.4, CORT, RP11-810D13.1, MYO10, FRG1BP, DNASE1L3, RPS15AP10, RPLP1, XXBAC-BCX105D18.9, TMEM53, REXO2, GDPGP1, BLACE, RPL34, KRTAP4-16, NRDE2, HMGN1P16,
NOL7, SBK1, GTF2IRD1P1, EIF5B, WNT2B, SMAGP, RPSAP36, SREK1IP1, CFAP107, GRK4, HMGN1P3, MEA1, CLSPN, EFCAB12, CIRSR, TRIOBP, SETP2, TMEM92, TMEM258, PDCD7, USP48, EVI5, RAB13, HCN1, RP11-345K20.2,
TNFSF13B, NBPF20, TMEM223, CTD-3199J23.6, OR7E13P, MRPL14, GPATCH1, GAD2, MAP7D3, NDUFAF2, TRIM13, EIF5AL1, STAG2, ABL2, H2AC1, FEZ2, TULP3, KHDRBS3, CCDC25, CDC42EP2, EFNA5, RAB27A, PDGFA, RP11-134F2.8, ADSL,
IRF2BPL, RP11-471G13.5, AC007040.11, TAF10, SNRNP35, FMC1, SLITRK4, DYNC2I1, AC009502.1, FEM1A, ORAI1, LENG1, PCBD2, CTC-479C5.12, RPL29P28, ZNF302, RP11-358L22.2, TBCA, SLC4A1AP, DNMT3A, MIGA1, DZIP1L, CDH4, BRD9, DPP6,
FIP1L1, CEP164, SLITRK2, RP11-331F4.4, DCAF8L2, SHOX, B3GNTL1P1, ZNF121, PLP2, FAM133A, MRPL48, RNASEH1, AGBL3, RP11-179A10.2, NEDD4L, EFCAB10, PAQR8, APC2, EIF2AK4, FGFBP3, RP11-1217F2.9, KNOP1P1, MRGBP, UQCR11, MCMDC2,
MRPS17, RPL31P11, DDX27, CACNA2D4, SNRPD1, HACD1, GTSE1, RP11-454L9.2, RP3-511B24.5, UQCC3, RGS16, EPHB2, GTF2F2, CENPS, CARD6, LSAMP, NACA4P, MT-ATP6, NELFE, SKOR2, ANAPC11, HRH1, SNRPB2, ZFP82, XKR5

Transcription factor: MEIS2 (Meis homeobox 2)
